Set: Proteins with Altered Expression in Medulloblastoma
Species: Homo sapiens
Database: Enrichr library Elsevier Pathway Collection
Set type: genes taking part in a curated pathway
Resource: http://www.transgene.ru/disease-pathways/

Genes (26):
BIRC5 BMI1 CCND1 CCND2 CXCR4 ERBB2 FOXG1 HES1 HMGA1 IGF1R IGF2 JAG1 LEF1 MDM2 MSI1 NANOG NOTCH1 NOTCH2 NRG1 NTRK1 NTRK3 PAX5 PDGFRA PROM1 SOX11
SOX4
